Set: Regulation of Dopamine Secretion (GO:0014059)
Species: Homo sapiens
Database: Enrichr library GO Biological Process 2026
Set type: genes annotated to a Gene Ontology biological process
Resource: http://www.geneontology.org/

Genes (12):
- CHRNA4 (cholinergic receptor nicotinic alpha 4 subunit)
- CHRNA6 (cholinergic receptor nicotinic alpha 6 subunit)
- CHRNB2 (cholinergic receptor nicotinic beta 2 subunit)
- DRD2 (dopamine receptor D2)
- DRD3 (dopamine receptor D3)
- DTNBP1 (dystrobrevin binding protein 1)
- FGF20 (fibroblast growth factor 20)
- GDNF (glial cell derived neurotrophic factor)
- KCNA2 (potassium voltage-gated channel subfamily A member 2)
- PRKN (parkin RBR E3 ubiquitin protein ligase)
- SNCA (synuclein alpha)
- SYT11 (synaptotagmin 11)
